microRNA set: Ras protein signal transduction (GO:0007265)
Species: Rattus norvegicus
Database: miEAA, GO Annotations indirect mature

microRNAs (10):
rno-let-7a-5p, rno-miR-106b-5p, rno-miR-181a-5p, rno-miR-19b-3p, rno-miR-30a-5p, rno-miR-30b-5p, rno-miR-30c-5p, rno-miR-34a-5p, rno-miR-7a-5p, rno-miR-93-5p
